Organism: Homo sapiens
Source: miEAA, NPInter mature

microRNAs (51):
hsa-miR-127-5p, hsa-miR-130b-3p, hsa-miR-149-3p, hsa-miR-151a-3p, hsa-miR-151b, hsa-miR-154-3p, hsa-miR-186-3p, hsa-miR-193b-3p, hsa-miR-196b-3p, hsa-miR-199a-5p, hsa-miR-199b-5p, hsa-miR-19b-1-5p, hsa-miR-21-3p, hsa-miR-28-3p, hsa-miR-3064-3p, hsa-miR-30b-3p, hsa-miR-30d-3p, hsa-miR-30e-3p, hsa-miR-3129-5p, hsa-miR-3139, hsa-miR-3184-3p, hsa-miR-320b, hsa-miR-320c, hsa-miR-320d, hsa-miR-340-5p,
hsa-miR-3529-5p, hsa-miR-369-3p, hsa-miR-374a-3p, hsa-miR-374b-3p, hsa-miR-379-3p, hsa-miR-410-3p, hsa-miR-423-5p, hsa-miR-433-3p, hsa-miR-4429, hsa-miR-4458, hsa-miR-4500, hsa-miR-487a-3p, hsa-miR-487b-3p, hsa-miR-493-5p, hsa-miR-499a-3p, hsa-miR-532-3p, hsa-miR-542-3p, hsa-miR-543, hsa-miR-590-3p, hsa-miR-615-3p, hsa-miR-6504-3p, hsa-miR-708-3p, hsa-miR-758-3p, hsa-miR-760, hsa-miR-874-3p,
hsa-miR-877-3p

microRNA set: NONHSAG052014
